Disease: Prostate cancer, familial
Species: Homo sapiens
Database: DisGeNET, all sources
UMLS: C2931456
Class: Neoplastic Process

Score 0.3 or more (69):
RNASEL, HOXB13, ELAC2, MSR1, CHEK2, BRCA2, BRCA1, CDKN1B, MSMB, CDH1, EPHB2, NBN, SRD5A2, ARHGAP6, ATM, BCL2, CASP8, CHD3, DNMT3B, DOCK2, TOR1A, MECOM, HLA-DOA, INCENP, ITGB8,
MBNL1, MMP14, MYO9B, PAX9, POU2F2, MAP2K1, TCF4, HNF1B, TCF7L2, MAD1L1, PPFIBP2, BCAS1, MBD2, ADGRG1, DENND4B, BCL2L11, TSHZ1, KDM2A, LARP4B, TTC28, B3GAT1, HAUS6, BLTP3A, RNF43, RNLS,
EMSY, KNL1, FBRSL1, PKNOX2, RFX7, SUGCT, ATAT1, MOB2, CDCA7, COL23A1, RASSF3, DUBR, OACYLP, MEIS1-AS3, LINC03103, RNU6-148P, RNU6-491P, RN7SKP114, RNU6-456P

Score below 0.1, mostly text-mined (47):
KLK3, PCAP, CBX4, HPCX, AMACR, AR, KLF6, CYP17A1, MYC, PLAG1, PROS1, NPEPPS, PSAT1, HPC3, CYP1A1, CYP1B1, CYP19A1, ERG, GSTM1, GSTP1, GSTT1, KLK2, LGALS8, MLH1, PKHD1,
PON1, PPP2R2A, PTEN, RASA1, RASA2, SULT1A1, TP53, VDR, SPOP, PPM1D, LZTS1, CT55, PINX1, PDSS2, PALB2, BRIP1, RGS8, ARL11, SLCO6A1, RGSL1, GSTK1, MIR888
